PMC2080907__F8
Homo sapiens, Harmonizome dataset PFOCR Pathway Figure Associations 2023

Myc and Ca2+signaling events downstream of the pre-BCR/BCR (Pathway Figure Optical Character Recognition, )

Study: PMC2080907
Link: https://pfocr.wikipathways.org/figures/PMC2080907__F8.html
Set type: pathway

Genes (10):
- SYK (spleen associated tyrosine kinase)
- IGH (immunoglobulin heavy locus)
- FYN (FYN proto-oncogene, Src family tyrosine kinase)
- BTK (Bruton tyrosine kinase)
- BLK (BLK proto-oncogene, Src family tyrosine kinase)
- PLCG2 (phospholipase C gamma 2)
- TEC (tec protein tyrosine kinase)
- MYC (MYC proto-oncogene, bHLH transcription factor)
- BCR (BCR activator of RhoGEF and GTPase)
- LYN (LYN proto-oncogene, Src family tyrosine kinase)
